axon cytoplasm
Sus scrofa, Gene Ontology annotations

Any cytoplasm that is part of a axon.

Identifier: GO:1904115
Synonyms: axoplasm
Parent terms: is a neuron projection cytoplasm; part of axon
Aspect: cellular component
Evidence codes: IEA electronic annotation

Genes annotated directly: located in, IEA (39):
- BLOC1S4 (biogenesis of lysosomal organelles complex 1 subunit 4)
- MGARP (mitochondria localized glutamic acid rich protein)
- KIF5C (kinesin family member 5C)
- SNAPIN (SNAP associated protein)
- HDAC6 (histone deacetylase 6)
- ARL8B (ADP ribosylation factor like GTPase 8B)
- KIFC2 (kinesin family member C2)
- ARL8A (ADP ribosylation factor like GTPase 8A)
- KIF5B (kinesin family member 5B)
- HIF1A (hypoxia inducible factor 1 subunit alpha)
- HAP1 (huntingtin associated protein 1)
- LOC100520992 (protein ARMCX6)
- BLOC1S5 (biogenesis of lysosomal organelles complex 1 subunit 5)
- SOD1 (superoxide dismutase 1)
- DTNBP1 (dystrobrevin binding protein 1)
- MAP1A (microtubule associated protein 1A)
- AP3S2 (adaptor related protein complex 3 subunit sigma 2)
- HSPB1 (heat shock protein family B (small) member 1)
- BLOC1S1 (biogenesis of lysosomal organelles complex 1 subunit 1)
- SYBU (syntabulin)
- SPAST (spastin)
- ARMCX3 (armadillo repeat containing X-linked 3)
- RAB21 (RAB21, member RAS oncogene family)
- TMEM108 (transmembrane protein 108)
- ACTR10 (actin related protein 10)
- BLOC1S3 (biogenesis of lysosomal organelles complex 1 subunit 3)
- NETO1 (neuropilin and tolloid like 1)
- TRIM46 (tripartite motif containing 46)
- ZC3H14 (zinc finger CCCH-type containing 14)
- ARMCX2 (armadillo repeat containing X-linked 2)
- KIF1C (kinesin family member 1C)
- HSBP1 (heat shock factor binding protein 1)
- DLG2 (discs large MAGUK scaffold protein 2)
- BLOC1S2 (biogenesis of lysosomal organelles complex 1 subunit 2)
- PAFAH1B1 (platelet activating factor acetylhydrolase 1b regulatory subunit 1)
- NEFL (neurofilament light chain)
- AP3B1 (adaptor related protein complex 3 subunit beta 1)
- AP3D1 (adaptor related protein complex 3 subunit delta 1)
- KIF3A (kinesin family member 3A)
